Organism: Homo sapiens
Source: DISEASES (Jensen lab), knowledge channel; confidence from 1 to 5

Genes annotated directly: confidence 5, MedlinePlus (7):
- FZD4 (frizzled class receptor 4)
- KIF11 (kinesin family member 11)
- CTNNB1 (catenin beta 1)
- TSPAN12 (tetraspanin 12)
- NDP (norrin cystine knot growth factor NDP)
- LRP5 (LDL receptor related protein 5)
- ZNF408 (zinc finger protein 408)

Term: retinal vascular disease
Identifier: DOID:2462
Synonyms: retina circulation disorder
Parent terms: is a vascular disease; is a retinal disease
Child terms with annotated genes: exudative vitreoretinopathy (7)
